# Abnormal Action Potential MP:0005402

Organism: Mus musculus
Source: Enrichr library MGI Mammalian Phenotype Level 4 2024
Set type: genes associated with a phenotype
Resource: http://www.informatics.jax.org/

Genes (99):
Pax8, Atp1a2, Gabbr1, Lpin1, Tcf4, Slc6a4, Cacna1a, Lrrtm3, Kcnc2, Cd86, Mbp, Kcnk3, Dync1li1, Chrna3, Cntnap1, Kcnk9, Kalrn, Phf6, Slc16a3, Cacna1i, Grid2, Pacsin2, Stmn2, Kcnn3, Hcn1,
Slc12a5, Kcnt1, Dnm2, Gsg1l, Myzap, Sbf2, CCL13, Kcnma1, Hspg2, Hspb8, Scn8a, Slc6a3, Rgs14, Gdap1, Scn10a, Pdc, Kit, Als2, Hcn2, Pmp22, Gjd2, Cacna1d, Nefm, Phyh, Scn1b,
Kcnmb2, Trpc5, Kctd12, Cfap276, Gabrb3, Hcn3, Il6st, Nf2, Tnnt2, MORC2, Scn11a, Prx, S1pr2, Scn4b, Mecp2, Baiap3, Shisa9, Scn5a, Fig4, Scn1a, Kcnab1, Tafa4, Cacna1g, Scn2a, Kcna1,
Pde10a, Atp1a3, Tspan7, Kcnk18, Scn9a, Ryr2, Kcnh6, Kcna2, Park7, Lrrk2, Kcnj11, Rem2, Kcne3, Mpz, Gria4, Htra2, Kcnn2, Trpv1, Nos1ap, Mdga2, Cngb1, Fgd4, Kcnmb4, Ndrg1
